Organism: Homo sapiens
Source: Enrichr library Rare Diseases AutoRIF ARCHS4 Predictions
Set type: genes associated with a disease
Resource: https://amp.pharm.mssm.edu/geneshot/

Genes (200):
ABCC1, ACADVL, ACTN4, ADAM15, ADGRF4, ADIPOR2, AGPAT3, AKT1, ALDH4A1, ALS2CL, ANAPC2, ANKRD52, ANO6, ANXA11, APH1A, ARHGEF11, ARHGEF2, ATP2A2, ATRN, ATXN7L3, BCL3, BLTP2, CAPN1, CAPNS1, CAST,
CDC42BPB, CEBPB, CENPB, CERS2, CERS3, CHMP4B, CHPF2, CLCA2, CLCN7, CLDN1, CLPTM1, CLTB, CLUH, CMTR1, CNOT12, COL17A1, CTDSP1, DIAPH1, DLST, DNM2, DSC3, DSP, EHBP1L1, EHD1, EIF4G1,
ELF4, EPHX1, ERF, ESRRA, ESYT2, FAM120A, FBRS, FLII, FOSL2, FURIN, GAA, GAK, GANAB, GJB2, GJB3, GJB5, GPR107, GRINA, GRN, H6PD, HDLBP, HR, IFFO2, IGF2R, IL13RA1,
ILRUN, INF2, INPPL1, IRF6, ISY1-RAB43, ITPKC, JUP, KDM5C, KHNYN, KIF13A, KIF1C, KLF13, KRT14, KRT6A, KRT6B, LAD1, LAMP1, LASP1, LRP10, LYPD3, MAN2B1, MAPKAPK2, MBD2, MEF2D, MFN2,
MGAT1, MGAT4B, MICALL1, MINK1, MOGS, MPRIP, MYH9, MYO18A, MYO9B, NDST1, NECTIN1, NFE2L1, NFKB2, NIBAN2, NOP9, NUCB1, OGDH, OGFR, P4HB, PACSIN2, PERP, PHRF1, PICALM, PIEZO1, PKP1,
PKP3, PLEKHM2, PLXNB2, PNPLA6, PPARD, PPL, PPP6R1, PPTC7, PRKACA, PTPN1, PXN, RAB1B, RAB35, RAB5C, RAD23B, RAPGEF1, REXO1, RPS6KA4, RRBP1, RXRA, SACK1G, SBF1, SBNO2, SCAF1, SDC1,
SDF4, SEC16A, SEC61A1, SEPTIN9, SERINC2, SERPINB5, SFN, SIRPA, SLC38A10, SLC39A7, SMG5, SNX33, SPSB1, SQOR, STAT3, STAT6, STIM1, SUPT6H, SURF4, SZRD1, TAOK2, TBC1D2B, TBC1D9B, TFE3, TGOLN2,
TICAM1, TJP2, TLN1, TMBIM1, TMEM127, TMEM259, TMEM63B, TNIP1, TOM1, TP63, TPCN1, TRAPPC10, TRIM25, TRIM29, TRIP10, UPF1, USF2, USP19, WDR1, WDR81, WDTC1, ZC3H12A, ZDHHC5, ZNF865, ZSWIM8

Set: Darier disease
